microRNA set: ARCN1
Species: Homo sapiens
Database: miEAA, NPInter precursor

microRNAs (2):
hsa-mir-26a-1 hsa-mir-30c-1
